Organism: Sus scrofa
Source: Gene Ontology annotations
Aspect: molecular function
Evidence codes: IEA electronic annotation

Genes annotated directly (2):
- CREBBP (CREB binding protein): enables, IEA
- EP300 (E1A binding protein p300): enables, IEA

GO term: histone H3K27 acetyltransferase activity
Catalysis of the reaction: acetyl-CoA + histone H3 L-lysine (position 27) = CoA + histone H3 N6-acetyl-L-lysine (position 27).
Identifier: GO:0044017
Synonyms: histone acetylase activity (H3-K27 specific); histone acetyltransferase activity (H3-K27 specific); histone H3-K27 acetyltransferase activity; histone lysine N-acetyltransferase activity (H3-K27 specific)
Parent terms: is a histone H3 acetyltransferase activity
